cytoplasmic translational initiation
Xenopus laevis, Gene Ontology annotations

The process preceding formation of the peptide bond between the first two amino acids of a protein in the cytoplasm. This includes the formation of a complex of the ribosome, mRNA or circRNA, and an initiation complex that contains the first aminoacyl-tRNA.

Identifier: GO:0002183
Parent terms: is a translational initiation; part of cytoplasmic translation
Child terms with annotated genes: formation of translation preinitiation complex (1); formation of cytoplasmic translation initiation complex (24); translation reinitiation (2); cap-dependent translational initiation (3)
Aspect: biological process
Evidence codes: IEA electronic annotation

Genes annotated directly: acts upstream of or within, IEA (26):
denr.L, denr.S, eif3a.L, eif3a.S, eif3b.L, eif3b.S, eif3c.L, eif3c.S, eif3d.S, eif3e.L, eif3e.S, eif3f.S, eif3g.L, eif3g.S, eif3h.L, eif3h.S, eif3i.L, eif3i.S, eif3j.L, eif3j.S, eif3k.L, eif3k.S, eif3l.L, eif3l.S, eif3m.L,
eif3m.S

Further genes annotated to more specific terms (5):
slbp.L, mcts1.S, mcts1.L, mif4gd.S, eif2d.S
